Organism: Homo sapiens
Source: Harmonizome dataset TISSUES Text-mining Tissue Protein Expression Evidence Scores
Set type: tissue
Association: protein-tissue associations from automated text-mining of biomedical literature
Measurement: association by text-mining

Genes (195):
GRM1, GRM2, CALB2, GJD2, GRM7, GFRAL, DPP7, CIRSR, TH, FOS, CALB1, AGBL4, TFAP2E, LRATD2, ABI3BP, NXPH1, PPM1F, TBR1, FJX1, NTNG1, PVALB, GAD2, GRM5, GPR45, TPBG,
GABARAPL2, KIF14, FAT3, NENF, AFG3L2, GUCY2D, NTNG2, GAD1, BDNF, ZIC4, RBFOX3, SDF4, ARHGEF9, NTN1, FAT2, KCNH6, SLC29A4, TRPC1, DUSP8, PHF6, CACNA1B, FAT4, PLXNA3, LHX5, NEUROG1,
PLXNA2, UGT2A1, RCAN2, PLXNA4, TRPC4, NTN4, GDF5, DKC1, GRM4, GLRA2, NRG2, CREB1, TMOD1, MARCHF7, RELN, CA4, PANX2, GPHN, EIF4G2, DPYSL3, CNGA3, SEMA6A, RDH5, GAP43, SGCE,
MEA1, PLCD1, CARTPT, EMX1, BORA, RND3, GRM8, NLGN1, KIN, CHRNA4, DBH, SCGN, ACHE, TRPM1, GRIA4, GAL, EPHA5, CCNG1, AP2B1, SEMA3A, CNTFR, TAC3, PLXNA1, SLC17A7, GRIA1,
ULK1, KLHL2, GML, SALL1, DNASE2, NPS, SLC17A6, DLX1, SLC6A1, TRPM4, GFAP, BLNK, APLP2, LHX2, ERG, KCNT2, PRNP, B4GALNT1, KCNJ11, YES1, GABARAP, GFRA1, NEO1, SYN1, FGF5,
CKMT1B, NEUROG2, TP53INP1, TNR, MGAM, DCC, DRD1, MAP2, ARC, MCOLN1, TAC1, PSAP, KCNK9, NPAT, TRPC5, GCDH, NPR1, PPP6C, PAX6, OPRK1, GUCY2C, PPP5C, CHAT, PPP3CC, TMTC1,
PPP2CB, PCSK6, KARS1, INS, PPEF1, PPP1CB, FAT1, UBE3A, PPIF, PPP3CB, RBMS1, ANOS1, BSN, EFNB1, PTPA, PPP1CC, EOMES, MUSK, SST, PANX1, NTS, PPP3CA, TXNL4B, NRCAM, MATK,
TAP1, EPHB2, TRPV5, HSPA9, HCN2, TECTA, VLDLR, KCNC1, PTK7, UBE2S, GRIK1, PLA2G7, CDIPT, RCVRN, HMOX2, EGR1, CA13, DCX, CNTN2, ITPR3

Gene list: mitral cell layer
